# OXCT1

Organism: Homo sapiens
Source: miEAA, miRTarBase mature

microRNAs (4):
hsa-miR-1-3p hsa-miR-100-5p hsa-miR-155-5p hsa-miR-26b-5p
